Organism: Homo sapiens
Source: Blood transcription modules (Li and others, 2014)

Genes (12):
- SNRPA (small nuclear ribonucleoprotein polypeptide A)
- SNRPD2 (small nuclear ribonucleoprotein D2 polypeptide)
- SF3B6 (splicing factor 3b subunit 6)
- SNRPD1 (small nuclear ribonucleoprotein D1 polypeptide)
- SNRPD3 (small nuclear ribonucleoprotein D3 polypeptide)
- SNRPG (small nuclear ribonucleoprotein polypeptide G)
- RBMX (RNA binding motif protein X-linked)
- SNRPF (small nuclear ribonucleoprotein polypeptide F)
- LSM3 (LSM3 homolog, U6 small nuclear RNA and mRNA degradation associated)
- LSM5 (LSM5 homolog, U6 small nuclear RNA and mRNA degradation associated)
- SNRPE (small nuclear ribonucleoprotein polypeptide E)
- MAGOH (mago homolog, exon junction complex subunit)

Module: spliceosome (M250)
